Organism: Homo sapiens
Source: GeneSigDB
Tissue: Breast
Study organism: Human
Platform: affy_U133Plus2
Source paper: PMID 17638893, SuppTable11

Genes (140):
- UGT1A7 (UDP glucuronosyltransferase family 1 member A7)
- SAMD9L (sterile alpha motif domain containing 9 like)
- TNFSF10 (TNF superfamily member 10)
- CDCA7L (cell division cycle associated 7 like)
- UCKL1 (uridine-cytidine kinase 1 like 1)
- UGT1A1 (UDP glucuronosyltransferase family 1 member A1)
- TYSND1 (trypsin like peroxisomal matrix peptidase 1)
- HOMER2 (homer scaffold protein 2)
- CTSO (cathepsin O)
- NMT2 (N-myristoyltransferase 2)
- ADAM19 (ADAM metallopeptidase domain 19)
- FKBP1B (FKBP prolyl isomerase 1B)
- UGT1A5 (UDP glucuronosyltransferase family 1 member A5)
- SLC22A5 (solute carrier family 22 member 5)
- CYFIP2 (cytoplasmic FMR1 interacting protein 2)
- COXFA4L3 (cytochrome c oxidase associated subunit FA4L3)
- FYB1 (FYN binding protein 1)
- JARID2 (jumonji and AT-rich interaction domain containing 2)
- MALL (mal, T cell differentiation protein like)
- UGT1A8 (UDP glucuronosyltransferase family 1 member A8)
- TMEM42 (transmembrane protein 42)
- PNMA8A (PNMA family member 8A)
- HADH (hydroxyacyl-CoA dehydrogenase)
- NINJ1 (ninjurin 1)
- TUSC1 (tumor suppressor candidate 1)
- UGT1A10 (UDP glucuronosyltransferase family 1 member A10)
- CYYR1 (cysteine and tyrosine rich 1)
- MYD88 (MYD88 innate immune signal transduction adaptor)
- SH3YL1 (SH3 and SYLF domain containing 1)
- SERPINA3 (serpin family A member 3)
- PLAT (plasminogen activator, tissue type)
- TOR1AIP1 (torsin 1A interacting protein 1)
- IGFBP4 (insulin like growth factor binding protein 4)
- PI3 (peptidase inhibitor 3)
- CDC42EP3 (CDC42 effector protein 3)
- TRIM22 (tripartite motif containing 22)
- IGF2BP3 (insulin like growth factor 2 mRNA binding protein 3)
- C3 (complement C3)
- UPK1B (uroplakin 1B)
- BMP2 (bone morphogenetic protein 2)
- THBD (thrombomodulin)
- ACOT7 (acyl-CoA thioesterase 7)
- FAM199X (family with sequence similarity 199, X-linked)
- PLCG2 (phospholipase C gamma 2)
- SLC2A4RG (SLC2A4 regulator)
- UGT1A9 (UDP glucuronosyltransferase family 1 member A9)
- UGT1A3 (UDP glucuronosyltransferase family 1 member A3)
- DEPP1 (DEPP autophagy regulator 1)
- TRPM2 (transient receptor potential cation channel subfamily M member 2)
- ENTPD3 (ectonucleoside triphosphate diphosphohydrolase 3)
- CSRP2 (cysteine and glycine rich protein 2)
- APLP1 (amyloid beta precursor like protein 1)
- OSTF1 (osteoclast stimulating factor 1)
- SRGAP3 (SLIT-ROBO Rho GTPase activating protein 3)
- BBLN (bublin coiled coil protein)
- PDZK1IP1 (PDZK1 interacting protein 1)
- C1QTNF1 (C1q and TNF related 1)
- ZGPAT (zinc finger CCCH-type and G-patch domain containing)
- NUP107 (nucleoporin 107)
- MELTF (melanotransferrin)
- RHBDL2 (rhomboid like 2)
- ZBTB20 (zinc finger and BTB domain containing 20)
- DEAF1 (DEAF1 transcription factor)
- IL13RA2 (interleukin 13 receptor subunit alpha 2)
- PPM1D (protein phosphatase, Mg2+/Mn2+ dependent 1D)
- EVA1A (eva-1 homolog A, regulator of programmed cell death)
- IFI44 (interferon induced protein 44)
- MFAP2 (microfibril associated protein 2)
- SLC16A4 (solute carrier family 16 member 4)
- HERC6 (HECT and RLD domain containing E3 ubiquitin protein ligase family member 6)
- BAMBI (BMP and activin membrane bound inhibitor)
- SPMIP8 (sperm microtubule inner protein 8)
- TCEA2 (transcription elongation factor A2)
- TMEM255A (transmembrane protein 255A)
- MMP1 (matrix metallopeptidase 1)
- SDR16C5 (short chain dehydrogenase/reductase family 16C member 5)
- CHPT1 (choline phosphotransferase 1)
- PMAIP1 (phorbol-12-myristate-13-acetate-induced protein 1)
- WFDC2 (WAP four-disulfide core domain 2)
- PRKD1 (protein kinase D1)
- ANKRD16 (ankyrin repeat domain 16)
- PGF (placental growth factor)
- HYKK (hydroxylysine kinase)
- G0S2 (G0/G1 switch 2)
- GPX3 (glutathione peroxidase 3)
- UGT1A6 (UDP glucuronosyltransferase family 1 member A6)
- KYNU (kynureninase)
- SUPT20H (SPT20 homolog, SAGA complex component)
- TPD52 (tumor protein D52)
- NFIL3 (nuclear factor, interleukin 3 regulated)
- RAPH1 (Ras association (RalGDS/AF-6) and pleckstrin homology domains 1)
- GBP1 (guanylate binding protein 1)
- C1QL1 (complement C1q like 1)
- NET1 (neuroepithelial cell transforming 1)
- TMEM242 (transmembrane protein 242)
- MTMR1 (myotubularin related protein 1)
- ITGB5 (integrin subunit beta 5)
- ASS1 (argininosuccinate synthase 1)
- NUDT1 (nudix hydrolase 1)
- ZNF667 (zinc finger protein 667)
- SOD2 (superoxide dismutase 2)
- RHOBTB2 (Rho related BTB domain containing 2)
- LCN2 (lipocalin 2)
- AXIN1 (axin 1)
- EHF (ETS homologous factor)
- CYB5A (cytochrome b5 type A)
- PLEKHF1 (pleckstrin homology and FYVE domain containing 1)
- FKBP1A (FKBP prolyl isomerase 1A)
- H2BC5 (H2B clustered histone 5)
- CACHD1 (cache domain containing 1)
- RAD51C (RAD51 paralog C)
- GSK3B (glycogen synthase kinase 3 beta)
- CYLD (CYLD lysine 63 deubiquitinase)
- MMD (monocyte to macrophage differentiation associated)
- CDC50A (cell division cycle 50 P4-ATPase accessory subunit A)
- MAP3K5 (mitogen-activated protein kinase kinase kinase 5)
- ETHE1 (ETHE1 persulfide dioxygenase)
- UGT1A4 (UDP glucuronosyltransferase family 1 member A4)
- ARMCX1 (armadillo repeat containing X-linked 1)
- LYLDT1 (lysosomal-lipid droplet tether 1)
- RPAP1 (RNA polymerase II associated protein 1)
- TAGLN (transgelin)
- XDH (xanthine dehydrogenase)
- GAMT (guanidinoacetate N-methyltransferase)
- PPP6C (protein phosphatase 6 catalytic subunit)
- PHF11 (PHD finger protein 11)
- ABCA1 (ATP binding cassette subfamily A member 1)
- DACH2 (dachshund family transcription factor 2)
- IFNGR1 (interferon gamma receptor 1)
- RBM24 (RNA binding motif protein 24)
- YTHDF1 (YTH N6-methyladenosine RNA binding protein F1)
- MMP9 (matrix metallopeptidase 9)
- CYB5R2 (cytochrome b5 reductase 2)
- LYN (LYN proto-oncogene, Src family tyrosine kinase)
- DRAM1 (DNA damage regulated autophagy modulator 1)
- SAA4 (serum amyloid A4, constitutive)
- YIPF6 (Yip1 domain family member 6)
- ATP6V1B2 (ATPase H+ transporting V1 subunit B2)
- MST1R (macrophage stimulating 1 receptor)
- SHROOM3 (shroom family member 3)

Signature: Breast_Larsson07_188genes
Supplementary table 1. Trascriptionally regulated genes.
